Organism: Homo sapiens
Source: Enrichr library PFOCR Pathways 2023
Set type: genes read from a pathway figure of a published paper
Resource: https://pfocr.wikipathways.org/

Genes (9):
- CLN3 (CLN3 lysosomal/endosomal transmembrane protein, battenin)
- FAR1 (fatty acyl-CoA reductase 1)
- RAD17 (RAD17 checkpoint clamp loader component)
- RFC2 (replication factor C subunit 2)
- RFC3 (replication factor C subunit 3)
- RFC4 (replication factor C subunit 4)
- RFC5 (replication factor C subunit 5)
- RFX1 (regulatory factor X1)
- XBP1 (X-box binding protein 1)

Gene set: PMC2733244 F2
Study: PMC2733244
